Organism: Homo sapiens
Source: miEAA, miRPathDB GO Cellular component mature

microRNAs (1):
hsa-miR-33a-3p

microRNA set: presynaptic endocytic zone
